Organism: Mus musculus
Source: Alliance of Genome Resources disease annotations
Evidence codes: IEA electronic annotation

Associated genes (1):
- Mki67 (antigen identified by monoclonal antibody Ki 67): marker via orthology, IEA based on MKI67 (Hsa)

Disease: adult pineal parenchymal tumor
Identifier: DOID:5031
Synonyms: adult pineal parenchymal neoplasm
Parent terms: is a pineal gland cancer
